Organism: Gallus gallus
Source: Gene Ontology annotations
Aspect: molecular function
Evidence codes: IBA biological aspect of ancestor; IEA electronic annotation

Genes annotated directly (6):
- CD200 (CD200 molecule): enables, IEA; IBA
- CD200L (CD200 molecule-like): enables, IEA; IBA
- CD47 (CD47 molecule): enables, IEA
- CDH5 (cadherin 5): enables, IEA
- IGSF9 (immunoglobulin superfamily member 9): enables, IEA
- LOC770026 (OX-2 membrane glycoprotein-like): enables, IEA; IBA

Genes annotated directly: enables, IBA (17):
BSG, CLSTN1, CNTN1, CNTN2, CNTN4, CNTN6, DSCAML1, ESAM, L1CAM, NEXN, NFASC, NINJ1, NINJ2, NPTN, NRCAM, PRTG, ROBO4

Genes annotated directly: enables, IBA; IEA (4):
- CLDN19 (claudin 19)
- JAM3 (junctional adhesion molecule 3)
- LRRC4C (leucine rich repeat containing 4C)
- CLSTN3 (calsyntenin 3)

Further genes annotated to more specific terms (3):
- EPCAM (epithelial cell adhesion molecule)
- GLDN (gliomedin)
- PPP1CA (protein phosphatase 1 catalytic subunit alpha)

GO term: cell-cell adhesion mediator activity
The binding by a cell-adhesion protein on the cell surface to an extracellular component of a different cell, to mediate adhesion of the cell to another cell.
Identifier: GO:0098632
Synonyms: cell-cell adhesion molecule; protein binding involved in cell-cell adhesion
Parent terms: is a cell adhesion mediator activity
Child terms with annotated genes: protein binding involved in heterotypic cell-cell adhesion (1); cadherin binding involved in cell-cell adhesion (2)
